KAT2B
Homo sapiens, miEAA, miRTarBase mature

microRNAs (17):
- hsa-miR-106b-5p
- hsa-miR-127-5p
- hsa-miR-142-3p
- hsa-miR-17-5p
- hsa-miR-181a-5p
- hsa-miR-181b-5p
- hsa-miR-192-5p
- hsa-miR-19a-3p
- hsa-miR-19b-3p
- hsa-miR-215-5p
- hsa-miR-25-3p
- hsa-miR-26b-5p
- hsa-miR-32-5p
- hsa-miR-539-5p
- hsa-miR-92a-3p
- hsa-miR-92b-3p
- hsa-miR-93-5p
